GO term: U6 snRNA binding
Species: Macaca mulatta
Database: Gene Ontology annotations
Description: Binding to a U6 small nuclear RNA (U6 snRNA).
Identifier: GO:0017070
Parent terms: is a snRNA binding
Child terms with annotated genes: U6 snRNA 3'-end binding (1)
Aspect: molecular function
Evidence codes: IBA biological aspect of ancestor; IEA electronic annotation

Genes annotated directly (1):
- PRPF4 (pre-mRNA splicing tri-snRNP complex factor PRPF4): enables, IBA

Genes annotated directly: enables, IEA (6):
- SART3 (spliceosome associated factor 3, U4/U6 recycling protein)
- PRPF8 (pre-mRNA processing factor 8)
- DDX39B (DExD-box helicase 39B)
- TUT1 (terminal uridylyl transferase 1, U6 snRNA-specific)
- LARP7 (La ribonucleoprotein 7, transcriptional regulator)
- RBM22 (RNA binding motif protein 22)

Further genes annotated to more specific terms (1):
METTL16
